Organism: Caenorhabditis elegans
Source: WormEnrichr library Coexpression Predicted GO Cellular Component 2018
Set type: genes predicted for the term from their co-expression with genes already linked to it

Genes (127):
cbp-1, tam-1, nmy-2, tim-1, coh-1, tlk-1, apc-1, cyk-4, zen-4, spdl-1, thoc-1, top-2, prp-8, smc-4, hcp-4, srgp-1, smc-3, rgr-1, apr-1, ubr-5, scc-1, icp-1, hsr-9, ssl-1, bmk-1,
depd-5, math-33, sam-10, trr-1, egl-27, hira-1, vab-1, let-418, imb-3, mcm-2, evl-14, hmp-2, sas-4, lin-5, emb-5, isw-1, met-2, xpo-1, sftb-1, unc-40, cpsf-1, atm-1, mel-28, hcp-6, taf-2,
ama-1, hcp-1, spr-5, dna-2, pqn-59, cnt-2, cmtr-1, pig-1, sas-1, hmp-1, sumv-1, mys-2, lin-13, pqe-1, ulp-2, taf-6.2, cam-1, npp-9, spd-2, mre-11, set-16, klp-19, spt-5, let-526, F54B3.1,
taf-1, arid-1, R06F6.8, aspm-1, cdc-25.2, let-711, ubq-1, dog-1, apc-17, ani-1, cku-70, rsa-2, soap-1, rha-1, dcr-1, pis-1, him-1, pole-1, capg-1, lex-1, sin-3, lat-1, rme-6, spd-1, wnk-1,
pfs-2, glo-2, clk-2, vps-15, top-3B, mes-4, let-765, par-4, scc-3, sep-1, mep-1, tra-2, npp-10, gcn-2, snrp-200, pold-1, rpb-2, glp-1, scc-2, nop-1, dpy-28, eel-1, phf-10, rrf-3, wapl-1,
npp-15, cdk-2

Gene set: microtubule end (GO:1990752)
